Gene list: bhlhe40
Species: Homo sapiens
Database: Harmonizome dataset GeneRIF Biological Term Annotations
Description: basic helix-loop-helix family, member e40. This gene encodes a basic helix-loop-helix protein expressed in various tissues. The encoded protein can interact with ARNTL or compete for E-box binding sites in the promoter of PER1 and repress CLOCK/ARNTL's transactivation of PER1. This gene is believed to be involved in the control of circadian rhythm and cell differentiation. [provided by RefSeq, Feb 2014] (NCBI Entrez Gene Database, 8553)
Set type: biological term
Association: gene-biological term associations from literature-supported statements describing functions of genes
Measurement: association by literature curation

Genes (2):
IL10, BHLHE40
